GO term: regulation of natural killer cell proliferation
Species: Bos taurus
Database: Gene Ontology annotations
Description: Any process that modulates the frequency, rate or extent of natural killer cell proliferation.
Identifier: GO:0032817
Synonyms: regulation of NK cell proliferation
Parent terms: is a regulation of natural killer cell activation; is a regulation of lymphocyte proliferation
Regulates: regulates natural killer cell proliferation
Child terms with annotated genes: positive regulation of natural killer cell proliferation (2)
Aspect: biological process
Evidence codes: IEA electronic annotation; ISS sequence or structural similarity

Genes annotated directly (1):
- LEP (leptin): involved in, IEA; ISS

Further genes annotated to more specific terms (2):
- IL12B (interleukin 12B)
- IL23A (interleukin 23 subunit alpha)
